TPRX1 (Homo sapiens): relations recorded in curated interaction databases

TPRX1 interacts with ATXN1 (IntAct/BioGRID) [PMID 32296183]; FANCG (IntAct/BioGRID) [PMID 32296183]; GOLGA2 (IntAct/BioGRID) [PMID 32296183]; GOLGA6L9 (IntAct/BioGRID) [PMID 32296183]; INCA1 (IntAct/BioGRID) [PMID 32296183]; KRTAP19-7 (IntAct/BioGRID) [PMID 32296183]; KRTAP6-2 (IntAct/BioGRID) [PMID 32296183]; MKRN3 (IntAct/BioGRID) [PMID 32296183]; NELFB (IntAct/BioGRID) [PMID 32296183]; OIP5 (IntAct/BioGRID) [PMID 32296183]; PARP4 (BioGRID) [PMID 33961781]; PRR20A (BioGRID) [PMID 32296183]; PRR20B (BioGRID) [PMID 32296183]; PRR20C (BioGRID) [PMID 32296183]; PRR20D (IntAct/BioGRID) [PMID 32296183]; PRR20E (BioGRID) [PMID 32296183]; SERTAD3 (IntAct/BioGRID) [PMID 32296183]; USHBP1 (IntAct/BioGRID) [PMID 32296183]; ZNRF4 (IntAct/BioGRID) [PMID 32296183].